Organism: Homo sapiens
Source: Probes & Drugs

Targets (18):
- CYP1A2 (cytochrome P450 family 1 subfamily A member 2): cellular pActivity 6.0
- RORC (RAR related orphan receptor C): biochemical pActivity 5.05
- HSD17B10 (hydroxysteroid 17-beta dehydrogenase 10): biochemical pActivity 4.75
- ABCB11 (ATP binding cassette subfamily B member 11): biochemical pActivity 4.22; cellular pActivity 4.16
- ADRA2C (adrenoceptor alpha 2C): cellular pActivity 4.68
- SLC6A4 (solute carrier family 6 member 4): cellular pActivity 4.98
- ALOX15 (arachidonate 15-lipoxygenase): biochemical pActivity 4.5
- AR (androgen receptor): biochemical pActivity 4.68
- CYP3A4 (cytochrome P450 family 3 subfamily A member 4): biochemical pActivity 4.6
- HTR2B (5-hydroxytryptamine receptor 2B): cellular pActivity 4.7
- HPGD (15-hydroxyprostaglandin dehydrogenase): biochemical pActivity 5.1
- ALDH1A1 (aldehyde dehydrogenase 1 family member A1): biochemical pActivity 4.45
- NR3C1 (nuclear receptor subfamily 3 group C member 1): cellular pActivity 4.98
- MAOA (monoamine oxidase A): cellular pActivity 4.65
- CCR2 (C-C motif chemokine receptor 2): cellular pActivity 5.38
- ADRA2A (adrenoceptor alpha 2A): cellular pActivity 5.42
- ADORA3 (adenosine A3 receptor): cellular pActivity 5.34
- DRD1 (dopamine receptor D1): cellular pActivity 4.71

Compound: PD074994
